Organism: Homo sapiens
Source: Harmonizome dataset Achilles Cell Line Gene Essentiality Profiles
Set type: cell line
Association: gene-cell line associations by sensitivity of cell line to gene knockdown
Measurement: relative cell proliferation

Increased fitness (168):
RBM25, SLC18B1, PDSS1, PLPP1, WFIKKN2, MCHR1, PRPF31, RPA2, HNRNPH1, BCAP29, RAP1GDS1, ITGA9, CYP24A1, RPS27A, RPL7, RHOQ, DNMT1, EXOSC8, GPX4, PDCL3, CEBPA, PIK3CA, SYNPR, SNRPC, ADGRF5,
SUMO2, SNRPD2, BRSK2, SORCS2, NAALAD2, TOP1, ARIH1, DNAJB11, U2AF1, DDX19B, ADGRD1, IFI16, TNPO2, LOC100653162, CDH7, IGBP1, ALDH1A1, NACA4P, MMP25, MTCH2, FLT3, SLC30A9, ZNF322, ACSL4, CDK4,
CSF3R, ZSCAN4, TFDP3, RBMS1, MCM5, PA2G4, CPB1, TXNL4A, ST6GALNAC6, HNMT, GPBAR1, BHMT2, RPL31, ZNF213, PDP1, NUP93, STARD8, IDH1, ZNF788P, KAT8, MED12, ARAP1, CCNT1, ASH2L, ABCB9,
ALG10B, MDM2, MYBBP1A, RPP40, AKR1E2, CHAF1A, POR, PER2, BAG2, CCDC146, PPP1R3F, CHML, IGBP1P1, SOX4, CRYBB2, LAMA2, SRSF1, CD58, EDF1, CD274, ANKRD17, TACC3, PLA2G4C, FBXL19, MT3,
TNS1, LONP1, TXNDC17, ADGRG6, HLA-DRB4, MMP28, HS6ST1, MCM2, RPS17, DYNLL1, RPS8, VTA1, PMVK, DNAJA3, SLX9, HSPA14, KDM1A, AURKB, CAD, GGT1, UBE2D1, PRDM10, RHBDL1, COXFA4L2, P3H1,
G3BP1, AFP, PAK1IP1, PLEKHG3, CXCL6, NT5M, CLK1, STON1-GTF2A1L, SNRPF, NAPSA, PPARG, FIP1L1, DUS1L, RNF146, CEPT1, SNRPA1, DPEP2, POP5, DDX24, PPP1R1A, USP7, LSM4, CDC40, GPX6, THOP1,
ATN1, PCDHB5, CYP17A1, CASP7, SLC25A4, PSMB1, ENSA, TNKS, SLU7, SIRT7, TMED2, BCL2L10, TLE5, PAQR6, BRD4, OGDH, HOXB8, ASNS

Decreased fitness (138):
SCAF11, QDPR, ATP11A, TWNK, PIGK, USP10, ANPEP, ARHGAP26, YES1, OGFOD1, CDAN1, GRIA4, MS4A4A, AK8, UBAC2, PPFIBP1, GLIS1, BRCC3, BRF2, UBQLN4, MAP3K13, ATP13A2, RIPK1, SLC35B1, ALKBH7,
SOS2, HTR7, ULK2, ANTXR2, RIC8B, CALU, AP3S1, DMRT1, MAP3K21, GUCY1A2, TONSL, SPTLC2, AOC2, MSANTD2, CD79A, APEX1, STX6, DRAP1, NCAN, APPBP2, RGL4, ARHGEF12, ITPKA, WDR11, SLC25A40,
SERPINB5, ASAH2, ZNF689, SNX29, ZNF124, KDR, CITED2, ABCD2, SCN1B, PRDX3, SAP30L, TMPRSS5, AIF1L, PDE6D, TGFBR3, GAD2, AGTRAP, OR8G5, PNPLA6, PAK2, ZHX2, JMJD6, POU3F4, KHDRBS1, FZD3,
CSF1, SNX2, BMPR2, CXCL2, GABBR2, SLC10A1, INPP5D, ACO1, ST8SIA1, ZNF587, GJA9-MYCBP, ZNF91, TMED7, STS, HOXC8, PEBP1, CYP1A2, ZNF449, ADH1B, EIF2B2, SLC33A1, TRAT1, NAA25, GATAD1, OR5AU1,
CENPN, DCLRE1B, TBX5, SLC25A20, OR2T5, SOX5, HSD17B2, LPAR3, TREML2, ITGAL, HS6ST2, PTGR2, GLYCTK, HNRNPH3, IRX5, DDIT4, C5, PLSCR3, ADCY7, ZNF672, KLHL9, NPTXR, HLA-E, DRP2, HTR2B,
ANAPC2, ATCAY, ZNF766, XPOT, TBC1D8B, KIF1C, DCTN1, ZIM2, PTH2R, ADAMDEC1, DDX41, PDXK, PAX8

Set: NCIH2452
disease: mesothelioma (Cell Line Ontology, CLO_0008077)
